Disease: nemaline myopathy
Species: Saccharomyces cerevisiae S288C
Database: Alliance of Genome Resources disease annotations
Description: A congenital myopathy characterized by generally non-progressive muscle weakness of varying severity and problems with the tone and contraction of skeletal muscles. The muscle cells contain abnormal clumps of threadlike material called nemaline bodies.
Identifier: DOID:3191
Synonyms: nemaline body disease; nemaline myopathies; nemaline rod disease; nemaline rod myopathy; Rod Body Disease; Rod-Body Myopathies
Parent terms: is a congenital myopathy
Child terms with annotated genes: congenital myopathy 4B (1); nemaline myopathy 3 (1); nemaline myopathy 7 (2)
Evidence codes: IEA electronic annotation

Associated genes (2):
- ACT1 (actin): implicated via orthology, IEA based on Act88F (Dme)
- TPM1 (tropomyosin TPM1): implicated via orthology, IEA based on TPM2 (Hsa)

Further genes annotated to more specific terms (2):
COF1, ERS1
